# Halopemide

Organism: Homo sapiens
Source: DSigDB
Evidence: PubChem bioassay activity

Targets (2):
- PLD1 (phospholipase D1): IC50_uM 0.008 uM
- PLD2 (phospholipase D2): IC50_uM 0.28 uM
